# basal part of cell

Organism: Drosophila melanogaster
Source: Gene Ontology annotations
Aspect: cellular component
Evidence codes: IDA direct assay; TAS traceable author statement

The region of a cell situated near the base. For example, in a polarized epithelial cell, the basal surface rests on the basal lamina that separates the epithelium from other tissue.

Genes annotated directly (14):
- Zasp52 (Z band alternatively spliced PDZ-motif protein 52): located in, IDA PMID:24846727
- pon (partner of numb): located in, TAS PMID:12185850
- jar (jaguar): located in, IDA PMID:12586070
- mira (miranda): located in, IDA PMID:12586070
- Mco1 (Multicopper oxidase 1): located in, IDA PMID:22847425
- Rab10 (Rab10): located in, IDA PMID:23369713
- SCAR (SCAR): located in, IDA PMID:20937809
- Tao (Tao): located in, IDA PMID:23266957
- mol (moladietz): located in, IDA PMID:14670962
- RhoGEF2 (Rho guanine nucleotide exchange factor 2): located in, IDA PMID:15699213
- Apoltp (Apolipoprotein lipid transfer particle): located in, IDA PMID:22844248
- numb (numb): located in, TAS PMID:12185850
- apolpp (apolipophorin): located in, IDA PMID:22844248
- Abi (Abelson interacting protein): located in, IDA PMID:20937809

Further genes annotated to more specific terms (76):
acs, alpha-Spec, AMPKalpha, Apc2, Atpalpha, brat, Ca-alpha1D, cac, CapaR, CD98hc, CG42399, CG5002, chb, ck, ClC-a, cv-c, dally, Dg, dlg1, Drip, Egfr, Eglp1, Eglp2, Eglp3, Eglp4,
foi, if, Indy, ine, Inx2, kug, Lar, Lkr, Mcr, mew, MFS9, Mipp1, Mtp, mud, mys, Ndae1, Nrt, Oatp26F, Oatp30B, Oatp33Eb, Oatp58Da, Oatp58Db, Oatp58Dc, Oatp74D, ogre,
par-1, Prip, pros, ptc, put, pyd, salt, scb, scrib, Sec8, Sln, stau, strat, Syp, veli, yrt, zip, Zip42C.1, Zip42C.2, Zip71B, Zip88E, Zip99C, ZnT33D, ZnT63C, ZnT77C,
ZnT86D

Identifier: GO:0045178
Parent terms: is a cellular anatomical structure
Child terms with annotated genes: basal plasma membrane (68); basal labyrinth (1); basal cortex (13); basolateral part of cell (2)
